# Golgi Associated Vesicle Biogenesis

Organism: Homo sapiens
Source: Harmonizome dataset Reactome Pathways 2024
Set type: pathway
Association: protein-pathway associations from curated pathways
Measurement: association by literature curation

Genes (56):
- NECAP1 (NECAP endocytosis associated 1)
- HIP1R (huntingtin interacting protein 1 related)
- AP1S3 (adaptor related protein complex 1 subunit sigma 3)
- PUM1 (pumilio RNA binding family member 1)
- ARRB1 (arrestin beta 1)
- AP4E1 (adaptor related protein complex 4 subunit epsilon 1)
- SNX5 (sorting nexin 5)
- VAMP8 (vesicle associated membrane protein 8)
- CLTC (clathrin heavy chain)
- CLTA (clathrin light chain A)
- OCRL (OCRL inositol polyphosphate-5-phosphatase)
- SH3GL2 (SH3 domain containing GRB2 like 2, endophilin A1)
- YIPF6 (Yip1 domain family member 6)
- SNX9 (sorting nexin 9)
- AP1S2 (adaptor related protein complex 1 subunit sigma 2)
- SH3D19 (SH3 domain containing 19)
- TFRC (transferrin receptor)
- AP1G1 (adaptor related protein complex 1 subunit gamma 1)
- NAPA (NSF attachment protein alpha)
- IGF2R (insulin like growth factor 2 receptor)
- TPD52 (tumor protein D52)
- ACBD3 (acyl-CoA binding domain containing 3)
- AP1M1 (adaptor related protein complex 1 subunit mu 1)
- TBC1D8B (TBC1 domain family member 8B)
- BLOC1S6 (biogenesis of lysosomal organelles complex 1 subunit 6)
- DNAJC6 (DnaJ heat shock protein family (Hsp40) member C6)
- HSPA8 (heat shock protein family A (Hsp70) member 8)
- BLOC1S1 (biogenesis of lysosomal organelles complex 1 subunit 1)
- FTH1 (ferritin heavy chain 1)
- CLINT1 (clathrin interactor 1)
- TXNDC5 (thioredoxin domain containing 5)
- BLOC1S4 (biogenesis of lysosomal organelles complex 1 subunit 4)
- DTNBP1 (dystrobrevin binding protein 1)
- PIK3C2A (phosphatidylinositol-4-phosphate 3-kinase catalytic subunit type 2 alpha)
- ARF1 (ARF GTPase 1)
- PICALM (phosphatidylinositol binding clathrin assembly protein)
- AP1B1 (adaptor related protein complex 1 subunit beta 1)
- AP4B1 (adaptor related protein complex 4 subunit beta 1)
- GOLGB1 (golgin B1)
- AP3B1 (adaptor related protein complex 3 subunit beta 1)
- SNAPIN (SNAP associated protein)
- SORT1 (sortilin 1)
- AP1M2 (adaptor related protein complex 1 subunit mu 2)
- VAMP2 (vesicle associated membrane protein 2)
- SNX2 (sorting nexin 2)
- TPD52L1 (TPD52 like 1)
- GAK (cyclin G associated kinase)
- TGOLN2 (trans-golgi network protein 2)
- AP1S1 (adaptor related protein complex 1 subunit sigma 1)
- DNM2 (dynamin 2)
- VAMP7 (vesicle associated membrane protein 7)
- RAB5C (RAB5C, member RAS oncogene family)
- CPD (carboxypeptidase D)
- BLOC1S3 (biogenesis of lysosomal organelles complex 1 subunit 3)
- FTL (ferritin light chain)
- AP3S1 (adaptor related protein complex 3 subunit sigma 1)

Link: https://reactome.org/PathwayBrowser/#/R-HSA-432722
